microRNA set: HECW1
Species: Homo sapiens
Database: miEAA, miRTarBase mature

microRNAs (10):
- hsa-miR-29b-3p
- hsa-miR-6835-3p
- hsa-miR-548ax
- hsa-miR-548c-3p
- hsa-miR-548ao-5p
- hsa-miR-4422
- hsa-miR-5585-5p
- hsa-miR-5692a
- hsa-miR-29a-3p
- hsa-miR-29c-3p
